# hydroxyisourate hydrolase activity

Organism: Mus musculus
Source: Gene Ontology annotations
Aspect: molecular function
Evidence codes: IDA direct assay; IEA electronic annotation

Catalysis of the reaction: 5-hydroxyisourate + H2O = 5-hydroxy-2-oxo-4-ureido-2,5-dihydro-1H-imidazole-5-carboxylate + H+.

Genes annotated directly (1):
- Urah (urate (5-hydroxyiso-) hydrolase): enables, IDA (part of dGMP catabolic process; occurs in peroxisome) PMID:16462750; IDA (part of GMP catabolic process; occurs in peroxisome) PMID:16462750; IDA (part of xanthine catabolic process; occurs in peroxisome) PMID:16462750; IDA (part of urate catabolic process; occurs in peroxisome) PMID:16462750; 11 more

Identifier: GO:0033971
Parent terms: is a hydrolase activity, acting on carbon-nitrogen (but not peptide) bonds, in cyclic amides
